GO term: tRNA adenosine(64)-2'-O-ribosylphosphate transferase activity
Species: Saccharomyces cerevisiae S288C
Database: Gene Ontology annotations
Description: Catalysis of the transfer of a phosphoribosyl group from 5'-phosphoribosyl-1'-pyrophosphate to position 64 of initiator tRNA.
Identifier: GO:0043399
Synonyms: initiator tRNA phosphoribosyl-transferase activity; tRNA A64-2'-O-ribosylphosphate transferase activity
Parent terms: is a pentosyltransferase activity; is a catalytic activity, acting on a tRNA
Aspect: molecular function
Evidence codes: IEA electronic annotation

Genes annotated directly (1):
- RIT1 (tRNA A64-2'-O-ribosylphosphate transferase): enables, IEA
